obsolete delaminated Purkinje cell layer
Mus musculus, Mouse Genome Informatics, Mammalian Phenotype annotations of single-gene genotypes

OBSOLETE splitting or disorganization of the layer of large neuron cell bodies between the molecular and granular layers of the cerebellum

Identifier: MP:0000884

Genes whose perturbation gives this phenotype (6):
- Cdk5r1 (cyclin dependent kinase 5, regulatory subunit 1): Cdk5r1<tm1Ivi>/Cdk5r1<tm1Ivi> PMID:14627648
- Kcnj6 (potassium inwardly-rectifying channel, subfamily J, member 6): Kcnj6<wv>/Kcnj6<+> PMID:11596045
- Msx2 (msh homeobox 2): Msx2<tm1Rilm>/Msx2<tm1Rilm> PMID:10742104
- Mthfr (methylenetetrahydrofolate reductase): Mthfr<tm1Rzn>/Mthfr<tm1Rzn> PMID:11181567
- Reln (reelin): Reln<rl-5J>/Reln<rl-5J>
- Rora (RAR-related orphan receptor alpha): Rora<sg>/Rora<sg> PMID:641237
